Organism: Homo sapiens
Source: Probes & Drugs

Targets (4):
- KCNH2 (potassium voltage-gated channel subfamily H member 2): cellular pActivity 4.8
- SLC6A4 (solute carrier family 6 member 4): cellular pActivity 7.64
- SLC6A3 (solute carrier family 6 member 3): cellular pActivity 4.82
- SLC6A2 (solute carrier family 6 member 2): cellular pActivity 5.54

Compound: PD178403
